# PIP2(18:2(9Z,12Z)/18:1(9Z))

Organism: Homo sapiens
Source: Harmonizome dataset HMDB Metabolites of Enzymes
Set type: metabolite
Association: protein-metabolite associations by manual literature curation
Measurement: association by literature curation

Genes (80):
PIGB, ATP8A2, PLCH2, PIGU, PLCXD1, PITPNM3, ATP8B1, PLCD3, PITPNA, ATP11C, PLSCR1, ATP11A, ATP8B4, PLCB4, PLCD4, PIP4P1, PLCG2, PIGH, PIGZ, PIK3CB, PIGS, PIK3CD, PIGA, ATP8B3, ATP10D,
PIGW, PITPNM2, PITPNM1, ACAP1, PLCH1, PTEN, PLCB2, PLCB1, PIK3CA, PIK3C3, PTDSS2, PLCD1, ASAP1, PIGO, PLSCR5, ATP10A, ATP9A, PIGX, PLA1A, PISD, PITPNC1, PLCXD2, ATP8A1, PLCE1, PLCZ1,
PIGF, PLSCR4, PTDSS1, PIGQ, TPTE2, PLCG1, ATP11B, PITPNB, PIK3CG, ATP8B2, PIGL, PIGG, PREX1, PLCB3, PLEKHA8, PLSCR3, INPPL1, PLSCR2, PIGM, PLCXD3, PIGN, ATP10B, PIGY, INPP5D, PIGT,
PIP4P2, PLTP, PIGV, PIGC, CAVIN2

Link: http://www.hmdb.ca/metabolites/HMDB10101
